Organism: Caenorhabditis elegans
Source: WormEnrichr library GO Biological Process AutoRIF Predicted zscore
Set type: genes predicted for the term from their co-expression with genes already linked to it

Genes (200):
aap-1 age-1 aka-1 ani-1 ani-2 apc-17 apr-1 athp-1 athp-2 B0511.12 bltp-2 brf-1 C06A1.4 C09D4.4 C16C8.12 C27D9.1 C32D5.10 C49F5.6 C50B6.3 C50E3.5 C50F2.2 cbd-1 ced-3 cgh-1 chs-1
citk-2 clk-2 cpb-3 cpg-1 cpg-4 crml-1 D1044.6 daf-18 dcap-2 deps-1 dgtr-1 dna-2 dog-1 duo-1 duo-3 efa-6 egg-3 egg-6 F19B10.5 F23D12.2 F25G6.9 F26G1.1 F31F6.1 F31F6.2 F31F6.3
F41H10.3 F45F2.10 F46B6.5 F55A12.5 F56C9.10 gex-3 gla-3 gld-3 gld-4 glp-1 gls-1 gon-14 gon-4 gsox-1 H04D03.2 hcp-1 him-1 hmp-2 hpo-40 hrde-1 hrpk-2 hsr-9 icp-1 ifet-1 ima-2
ing-3 ints-2 isw-1 K09E3.7 K12D12.5 kin-18 kin-4 klp-19 lat-1 let-711 let-99 lex-1 lin-36 lotr-1 maco-1 mask-1 mcm-2 meg-1 meg-2 mel-28 memi-1 memi-2 memi-3 mes-1 mes-4
mex-1 mex-5 mip-1 mip-2 mre-11 mrp-4 msh-6 mut-7 nefr-1 nemp-1 nmy-2 nos-1 npp-10 npp-14 npp-21 npp-3 npp-6 npp-7 npp-9 ntl-2.2 oops-1 orc-1 par-3 pgap-1 picc-1
pid-5 pold-1 pole-1 polq-1 ppm-1.D pqn-59 ptc-1 ptr-2 puf-10 puf-11 puf-3 puf-5 puf-6 puf-8 pup-2 R06C7.2 R119.1 rad-54.L rcor-1 rev-3 rga-3 rict-1 rme-2 rmh-1 rnp-8
rrf-3 rsa-2 rskn-1 rtel-1 samp-1 scc-1 scc-3 sel-5 set-14 sin-3 sinh-1 smc-4 smc-6 sqv-5 srgp-1 sumv-1 sup-17 supr-1 sur-2 T07C4.3 T11G6.5 T13F2.6 tbc-2 tim-1 trcs-2
ubr-5 unc-40 unc-71 usip-1 vab-1 W04A8.6 W06B4.1 wago-1 wdr-20 wdr-5.3 wee-1.3 xnd-1 xpc-1 xpf-1 Y43E12A.3 Y48G1C.8 Y53F4B.9 Y56A3A.16 zif-1 ZK688.5 ZK809.5 ztf-20 ztf-8 zyg-11 zyg-9

Gene set: protein complex assembly (GO:0006461)
